Compound: o-carbamimidamidohomoserine
Species: Homo sapiens
Database: DSigDB
Evidence: PubChem bioassay activity

Targets (1):
- EHMT2 (euchromatic histone lysine methyltransferase 2): Potency 29.9349 uM
